Organism: Homo sapiens
Source: Gene Ontology annotations
Aspect: biological process
Evidence codes: IMP mutant phenotype

Genes annotated directly (1):
- APOLD1 (apolipoprotein L domain containing 1): involved in, IMP PMID:35638551

GO term: autophagosome-dependent secretion
A process of exocytosis that uses the autophagy machinery to facilitate secretion of the cytosolic cargo such as leaderless cytosolic proteins which cannot enter the conventional secretory pathway operating via the endoplasmic reticulum and the Golgi apparatus.
Identifier: GO:0160192
Synonyms: autophagy-dependent secretion; secretory autophagy
Parent terms: is a exocytosis; is a establishment of organelle localization; is a autophagosome localization
